PMC2277216__F1
Homo sapiens, Harmonizome dataset PFOCR Pathway Figure Associations 2023

Plasmacytoid dendritic cells and type I IFN: 50 years of convergent history (Pathway Figure Optical Character Recognition, )

Study: PMC2277216
Link: https://pfocr.wikipathways.org/figures/PMC2277216__F1.html
Set type: pathway

Genes (8):
- TLR9 (toll like receptor 9)
- IRF8 (interferon regulatory factor 8)
- IRF3 (interferon regulatory factor 3)
- IRF7 (interferon regulatory factor 7)
- TLR7 (toll like receptor 7)
- MYD88 (MYD88 innate immune signal transduction adaptor)
- IRF5 (interferon regulatory factor 5)
- IRAK4 (interleukin 1 receptor associated kinase 4)
